Organism: Mus musculus
Source: MSigDB 2026.2.Mm, GO biological process

Members (26):
- Arg2 (arginase type II)
- Slc25a2 (solute carrier family 25 (mitochondrial carrier, ornithine transporter) member 2)
- Slc25a29 (solute carrier family 25 (mitochondrial carrier, palmitoylcarnitine transporter), member 29)
- Slc38a3 (solute carrier family 38, member 3)
- Slc15a4 (solute carrier family 15, member 4)
- Arg1 (arginase, liver)
- Slc47a1 (solute carrier family 47, member 1)
- Slc66a1 (solute carrier family 66 member 1)
- Slc11a1 (solute carrier family 11 (proton-coupled divalent metal ion transporters), member 1)
- Slc22a2 (solute carrier family 22 (organic cation transporter), member 2)
- Tmem44 (transmembrane protein 44)
- Agt (angiotensinogen)
- Slc38a4 (solute carrier family 38, member 4)
- Slc7a5 (solute carrier family 7 (cationic amino acid transporter, y+ system), member 5)
- Slc7a6 (solute carrier family 7 (cationic amino acid transporter, y+ system), member 6)
- Slc25a15 (solute carrier family 25 (mitochondrial carrier ornithine transporter), member 15)
- Slc7a3 (solute carrier family 7 (cationic amino acid transporter, y+ system), member 3)
- Slc3a2 (solute carrier family 3 (activators of dibasic and neutral amino acid transport), member 2)
- Slc7a2 (solute carrier family 7 (cationic amino acid transporter, y+ system), member 2)
- Slc7a7 (solute carrier family 7 (cationic amino acid transporter, y+ system), member 7)
- AU018091 (expressed sequence AU018091)
- Slc7a9 (solute carrier family 7 (cationic amino acid transporter, y+ system), member 9)
- Slc38a9 (solute carrier family 38, member 9)
- Cln3 (CLN3 lysosomal/endosomal transmembrane protein, battenin)
- Slc7a1 (solute carrier family 7 (cationic amino acid transporter, y+ system), member 1)
- Slc47a2 (solute carrier family 47, member 2)

Gene list: GOBP_BASIC_AMINO_ACID_TRANSPORT
basic amino acid transport
Exact source: GO:0015802
